# serine

Organism: Homo sapiens
Source: DSigDB
Evidence: text mining of abstracts

Genes named with it (191):
- AATF: PMID 20408548, 22922115, 22922115, 22989774, 23352838, 23410221
- ABCA1: PMID 23257164, 23321643, 23460979, 23396226, 23711376, 22884486
- ABHD12: PMID 24152295, 25033180, 23103940, 23297193, 23297193, 22969151
- ACHE: PMID 20408548, 22280344, 21668653, 24223422, 23352838, 19879817
- ACKR5: PMID 19912524, 24371584, 24489848, 22412835, 22185690, 21593200
- ACOX2: PMID 24361582, 23248285, 23442866, 22174756, 23936219, 22479457
- ACP1 (acid phosphatase 1): PMID 20130847, 24466306, 24694598, 24548880, 20159963, 21665482
- ACP2: PMID 20160122, 23302795, 21868354, 23992580, 22222696, 21868357
- AGT: PMID 24347549, 20584908, 23791700, 21163840, 20581087, 23921630
- AKR1B1: PMID 23945560, 20406952, 22406367, 21185307, 21601007, 22406839
- ALB: PMID 20211158, 19879817, 23371295, 22406659, 20824684, 24978939
- APP (amyloid beta precursor protein): PMID 23281756, 23025283, 23998983, 23991088, 20207142, 21521074
- ATM: PMID 22334513, 22099307, 23128816, 20173316, 22624716, 24821553
- ATP1A3: PMID 20202861, 24739437, 19897663, 20188146, 23964270, 21606357
- ATP1B1: PMID 24361582, 21081109, 21081109, 22166216, 21537369, 23939620
- ATP8A2: PMID 21222437, 24995978, 20123963, 21793567, 24606937, 20504770
- ATR: PMID 20951350, 21263215, 20448412, 23241668, 20061370, 21533002
- AURKB: PMID 22114561, 19766738, 20012461, 20337713, 21857670, 20731464
- AURKC: PMID 20615875, 20615875, 21187478, 21187478, 23348582, 23348582
- BBS9: PMID 21190384, 20712864, 23217323, 23357156, 23351489, 21958081
- BCL2: PMID 23189150, 24674464, 21601348, 21997190, 24677263, 19879923
- BDNF-AS: PMID 20034475, 23878391, 23420842, 23729812, 23352984, 21893111
- CASP3: PMID 21561911, 22918451, 23901245, 20186763, 21354106, 23305096
- CBFA2T2 (CBFA2/RUNX1 partner transcriptional co-repressor 2): PMID 23270540, 22364283, 24507683, 24819473, 20363874, 23553770
- CBL: PMID 21994940, 21833030, 23320500, 21521693, 25061449, 23028384
- CBS: PMID 22574125, 19594435, 22438835, 20405931, 24598918, 20155941
- CBX8: PMID 23451118, 23451118, 23451118, 21195058, 23270998, 22710715
- CD4 (CD4 molecule): PMID 20442859, 20042505, 20078884, 23223624, 20173753, 20458450
- CDH2: PMID 21307168, 21468542, 21030692, 20419129, 20419129, 22567133
- CDK1: PMID 20110360, 23772390, 23525003, 22850745, 22850745, 22521784
- CDK2 (cyclin dependent kinase 2): PMID 22951823, 22558186, 21325496, 21325496, 21209116, 21969818
- CDK5: PMID 22829587, 22617848, 24607229, 23968571, 23968571, 19960242
- CDKL2: PMID 21639898, 21245044, 21245044, 22512864, 22216146, 23104571
- CDT1: PMID 22624708, 22624716, 21528875, 23124036, 22982092, 20849851
- CFB: PMID 24454102, 24157314, 22138485, 23565113, 24772950, 20673213
- CHEK1: PMID 21907711, 20090422, 24184701, 21301228, 24197116, 24197116
- CHEK2: PMID 21907711, 24798733, 22004065, 20061370, 20599567, 23178491
- CHUK: PMID 21482671, 22065572, 21623356, 23816933, 23303310, 21997190
- COX8C: PMID 25031733, 22715416, 24083878, 22349414, 23814099, 22609754
- CROT: PMID 21782026, 21764588, 21763150, 24092332, 20467738, 24719308
- CSH1: PMID 19778996, 20214648, 20660201, 22235805, 20442873, 22865920
- CSN2: PMID 22806191, 24857878, 24426080, 20937566, 23611495, 20078884
- CTSH: PMID 20731542, 24392004, 22984267, 23107764, 22281778, 24521549
- CYCS: PMID 22919685, 22128883, 23189150, 22102269, 20854253, 23209295
- CYSLTR2: PMID 22100461, 20332822, 21724588, 24927997, 24850736, 22736769
- DDR2: PMID 21251911, 22673573, 23221713, 20940318, 20719741, 21992096
- DECR1: PMID 21112296, 21366264, 22662267, 24882210, 21084309, 21147058
- DHFR: PMID 24459875, 22669845, 21597006, 21371789, 20448293, 23592276
- DPYSL5: PMID 23519983, 21438126, 21545731, 20660158, 20559319, 23741617
- DUSP8: PMID 21521693, 22467874, 22467874, 22769588, 22769588, 22769588
- EDN1: PMID 21677282, 21726532, 23233529, 23233529, 24211614, 24211614
- EFEMP2: PMID 22116321, 22968126, 20527888, 23020538, 24375582, 22792067
- EGF (epidermal growth factor): PMID 21988125, 23188829, 23178573, 21757702, 22923485, 20331357
- EGFR: PMID 20654626, 22913808, 19956271, 24752542, 23434660, 21080693
- EIF4A1: PMID 20722422, 24400938, 24400938, 24327850, 20686366, 24358826
- ELF3: PMID 19816523, 20956539, 20427271, 23900743, 23725177, 23673211
- EP300: PMID 22923743, 22923743, 20639196, 21502374, 20471956, 22506514
- EPHB2 (EPH receptor B2): PMID 22913808, 20724475, 21447633, 24312439, 21577205, 24080014
- EREG: PMID 20179234, 23265704, 21760589, 19778547, 20397301, 20397301
- ESR1: PMID 24386386, 24707871, 22986741, 21356307, 22586270, 19778547
- F7: PMID 23244324, 22321011, 20161975, 20185533, 21622569, 23080069
- F9: PMID 20129774, 21050032, 22194940, 20614828, 20070259, 23441214
- FAAH: PMID 24325918, 23287055, 23141911, 24223930, 21899370, 24456116
- FGF23: PMID 21068217, 21937429, 21739089, 21739089, 21739089, 22647968
- FN1: PMID 23333499, 24724053, 20067921, 21320870, 20932906, 23966470
- GCG: PMID 21471734, 24853806, 20664003, 21558762, 22190282, 24529520
- GCH1: PMID 20824820, 22396106, 20811774, 22684282, 23209770, 21047500
- GCK: PMID 22525753, 22525753, 23287055, 20955740, 23463425, 23267145
- GGH: PMID 22975053, 20978968, 24465166, 25065666, 24381790, 20080032
- GHSR: PMID 22975053, 24381790, 20080032, 22975045, 21763742, 23652388
- GINS1: PMID 21699519, 19766092, 21222654, 20443124, 20685872, 20567883
- GJA1: PMID 21532342, 22729691, 22729691, 21493965, 21493965, 22960107
- GRIA1 (glutamate ionotropic receptor AMPA type subunit 1): PMID 21182898, 24925360, 21483826, 24907515, 23396226, 20554878
- GSTK1: PMID 22159153, 21619587, 23828197, 23232522, 24471915, 21301228
- H2AX: PMID 19682466, 21087168, 21183548, 23896883, 21057933, 23027622
- HBB: PMID 21797710, 23139753, 22805846, 24471805, 23582016, 23885183
- HDAC2: PMID 20694677, 20660201, 20660201, 20346000, 20346000, 20026773
- HK1: PMID 24334569, 20520732, 21539808, 24401334, 20660158, 21419911
- HPD: PMID 22214816, 19651217, 20363023, 20447777, 23153582, 21478647
- HSPA4: PMID 24289572, 24603527, 23975543, 22809627, 21270764, 22496356
- HSPB2: PMID 24699855, 21867773, 21998265, 23950959, 21245386, 22496356
- IDE: PMID 21261990, 23104438, 21760986, 22692453, 23439225, 23646482
- IFNA1: PMID 22065572, 21636857, 22474288, 24449862, 22550181, 22996189
- IGFBP1: PMID 19732896, 19732896, 20875825, 20597130, 25050889, 20143870
- IKBKG: PMID 21070240, 24256252, 21784860, 22847782, 22975845, 19921396
- IL10: PMID 21906622, 22606249, 22140263, 21398617, 20378550, 20378550
- IL2: PMID 21368225, 24901011, 20471366, 20940326, 21097497, 21601837
- IL3: PMID 24058773, 20508164, 20508164, 23671076, 23671076, 23671076
- IL6: PMID 21462381, 21462381, 20083497, 21619877, 21038693, 21038693
- INS: PMID 21299535, 20876760, 24566144, 24598676, 23298719, 21850561
- INSR: PMID 22515179, 20074531, 20089132, 22443192, 21754917, 21320285
- IRF6: PMID 21220426, 20083497, 23578005, 22530240, 22465359, 20045294
- IRS1: PMID 20837540, 20074531, 20009030, 21754917, 20569275, 21301804
- IRS2: PMID 21045293, 20074531, 21652033, 22562372, 21754917, 21301804
- IRS4: PMID 21850561, 23519983, 22942179, 22476196, 25050889, 20972939
- ISCU: PMID 20005861, 23508953, 21341672, 24853323, 24853323, 24494682
- ISYNA1: PMID 21483094, 21805532, 21593598, 24376548, 20299462, 23868942
- JAK2: PMID 22546852, 19928918, 20691278, 23340249, 23444381, 21056997
- KRIT1: PMID 22369938, 22993434, 22775286, 23990785, 20420860, 21363929
- KRT10: PMID 22537496, 20518742, 22561015, 24510562, 21741668, 19960242
- KRT8: PMID 24183726, 21646345, 21646345, 21840417, 24753817, 25002506
- LEP: PMID 21521693, 23028384, 21652033, 24944899, 21056997, 24631339
- LIPE: PMID 22166756, 24630665, 23029536, 21143043, 22075233, 21186937
- LNPEP: PMID 23239422, 24706745, 24706745, 24598890, 24827749, 19846509
- MAP3K1: PMID 21793567, 20383193, 21871514, 22160382, 21631964, 21138763
- MAPK3: PMID 23712012, 21617040, 21793567, 23188829, 23188829, 21044952
- MAPK8: PMID 23020677, 23020677, 22372722, 21252690, 22155232, 22696236
- MCL1: PMID 24100791, 21526769, 24677263, 24671708, 20156337, 22160382
- MMVP1: PMID 21562258, 22685328, 22326202, 22387731, 22387205, 21826165
- MSMB: PMID 23239422, 22112013, 19921396, 23463425, 24299976, 22337887
- MTG1 (mitochondrial ribosome associated GTPase 1): PMID 20131908, 20639196, 20058904, 20028975, 22307087, 20922551
- MTOR (mechanistic target of rapamycin kinase): PMID 21605676, 22903715, 20381423, 20179300, 24643969, 23872070
- MYC: PMID 23375549, 22525269, 20145032, 21808024, 21383696, 22064483
- NFKB1: PMID 20501937, 20204068, 19958770, 19910110, 20410275, 22427889
- NFKB2: PMID 20501937, 20204068, 24068928, 24371584, 22140508, 21320285
- NONO: PMID 23090969, 23716601, 23559583, 23407864, 23290631, 21980535
- NPHS1: PMID 24138118, 23139753, 22173551, 24659054, 21757020, 22076947
- NR3C1: PMID 23951552, 23477901, 23123359, 21368225, 20660302, 20716288
- NSG1: PMID 22908227, 20673369, 21325496, 20331357, 23723076, 20346999
- OGA: PMID 23058883, 22605332, 23146438, 22576084, 24744147, 24866374
- OGT: PMID 24342833, 23058883, 22345628, 23906602, 21223562, 22605332
- OPTN: PMID 22015311, 23711376, 21112296, 20131908, 21181557, 22472423
- PAK3: PMID 20179234, 21317288, 24928858, 22153498, 22153498, 21447808
- PCNA: PMID 23634254, 23965337, 23184662, 21964263, 21119616, 22036607
- PDSS2: PMID 22745122, 22745122, 25012575, 25012575, 22326220, 20463395
- PDXP: PMID 23153585, 24338473, 23398389, 22210900, 23814788, 20199659
- PGD: PMID 24733054, 24733054, 22189202, 22393170, 22393170, 23564319
- PGP: PMID 22245200, 20951350, 21685801, 24767770, 21398555, 21683075
- PHETA1: PMID 20349119, 22795479, 19841868, 20214648, 21636857, 22581079
- PI3: PMID 21630381, 21326252, 22345469, 22345469, 22689378, 21562133
- PKN1: PMID 24823378, 20179234, 22848689, 21317286, 22153498, 22096607
- PLAU: PMID 24434139, 21909629, 23123191, 19776387, 23975372, 23872421
- PLG: PMID 19701911, 20050964, 24332477, 21877690, 24237849, 20554779
- PNPLA3: PMID 23563593, 20651683, 20097161, 20034933, 22465130, 23308182
- POLD4: PMID 21383696, 21245386, 22128155, 20716288, 24441745, 24024586
- POTEF: PMID 22123909, 20117072, 21468542, 23355471, 23741063, 21923909
- PPARG: PMID 21833030, 21724588, 20651683, 23761094, 23725177, 21253820
- PPP1R2: PMID 21810154, 20153820, 24051368, 20561261, 23937612, 24675170
- PPP2CB: PMID 22326202, 23320500, 21826165, 23345399, 21998041, 21998041
- PRDX2: PMID 24925360, 19828611, 22761822, 22363733, 22166216, 20213012
- PRKD1 (protein kinase D1): PMID 22100296, 22188925, 21087603, 21285358, 22981988, 24362306
- PRRT2: PMID 20306295, 20214626, 22001522, 22918451, 21655447, 21104131
- PRSS3: PMID 21748377, 20209062, 22573762, 22002062, 22394113, 23153298
- PTEN: PMID 20089846, 22413754, 20177066, 22645651, 24480624, 24930890
- PTH: PMID 24393000, 23794508, 23794508, 23794508, 20664003, 21630325
- PTK2B: PMID 22446104, 21195757, 23622715, 24044887, 22844408, 23690212
- PTPN1: PMID 23348582, 23348582, 21665482, 22962253, 20405143, 20473230
- PXDN: PMID 21779367, 21965722, 21195757, 23128389, 22807029, 24193434
- RAC1: PMID 20383193, 22301917, 23420842, 20028975, 21394897, 21795685
- RAF1 (Raf-1 proto-oncogene, serine/threonine kinase): PMID 22610096, 21793567, 21577205, 22096607, 24971930, 23943869
- RASGRF1: PMID 20724475, 21573979, 23772378, 22282019, 24859116, 24144700
- REG3A: PMID 21740228, 20920882, 24558042, 23988718, 20924561, 23123251
- RHO: PMID 21625653, 21590774, 23901245, 21368225, 23260419, 24117434
- RNASEH2A: PMID 21795584, 20220133, 21044952, 22467874, 20816823, 19818398
- RNY4: PMID 20153820, 21382349, 22321011, 21622569, 23080069, 21222654
- ROCK1: PMID 21281639, 21281639, 22326220, 23838351, 22819829, 22819829
- ROS1: PMID 19665926, 23164575, 25090023, 22729862, 23613995, 20724307
- RPS6KB1: PMID 20599721, 21440620, 21841310, 24851866, 24516402, 23863152
- RYR1 (ryanodine receptor 1): PMID 23173055, 23173055, 21099119, 21099119, 22939628, 22939628
- SETD2: PMID 22342256, 24830429, 23241668, 22157004, 20889502, 21447819
- SGSM3: PMID 23712012, 20719741, 23460979, 23020677, 21738332, 24895494
- SHMT2: PMID 20946865, 19266321, 20514546, 23235880, 22587350, 21059411
- SLC25A20 (solute carrier family 25 member 20): PMID 22309147, 23387091, 20586274, 21601348, 20071183, 22679818
- SLC2A4: PMID 24060216, 22528396, 24705589, 20158940, 22871576, 23639858
- SLC7A1: PMID 21751351, 20799346, 23963753, 23352984, 21596133, 21556136
- SOCS3: PMID 23807298, 23807298, 20816823, 22805114, 22982470, 22982470
- SOD1: PMID 22112013, 21073275, 21073275, 22892214, 21965562, 22148750
- SPTLC2: PMID 22863936, 21315853, 21881222, 22045569, 22045569, 23814788
- SRSF1: PMID 23592547, 24183573, 23966470, 21592350, 21592350, 24957720
- STAT1: PMID 24470977, 22065572, 21636857, 22474288, 19879327, 24449862
- STAT3: PMID 23807298, 24302476, 21622220, 21906622, 25031733, 24312439
- STK38: PMID 19874207, 22884486, 22111690, 21217772, 22618309, 24816602
- TACR2: PMID 22345469, 19932171, 22736769, 22292009, 20716857, 22618813
- TAOK1 (TAO kinase 1): PMID 23221713, 23100252, 21795584, 24063540, 22262470, 22406367
- TAS2R62P: PMID 23197718, 19853643, 19853643, 21593598, 22443192, 22443192
- TFRC (transferrin receptor): PMID 22807451, 24251416, 21513698, 21513698, 20949092, 23539525
- TLK2: PMID 22159580, 23104438, 21296958, 21110830, 21715331, 21731694
- TLR4 (toll like receptor 4): PMID 21220426, 21898535, 21098233, 21098233, 24119197, 24119197
- TNF: PMID 22262470, 23303310, 23305096, 23305096, 21502374, 21245386
- TP53: PMID 22624708, 23351126, 22767080, 22480174, 22505655, 22505655
- TPM3: PMID 22400490, 24603527, 24480037, 20215412, 21538900, 23347159
- TSC1: PMID 22201747, 24211834, 23762991, 19690946, 21932419, 21808024
- TXN: PMID 23444301, 22332765, 24877756, 22760822, 22773838, 22270611
- UBE2K: PMID 19966856, 21852580, 21637798, 23431445, 22036607, 24901984
- UBL5: PMID 21967280, 23090969, 21738521, 23025283, 22627094, 23716601
- VASP: PMID 21168386, 21945940, 23846685, 23846685, 21209365, 21311198
- VEGFA: PMID 20649562, 22766095, 21636803, 21256111, 22472004, 23761094
- VIM: PMID 21549572, 22345628, 21740228, 20920882, 23988718, 22795529
- VIPR1: PMID 23629710, 22610096, 21417389, 22188925, 23814485, 24362306
- WDTC1: PMID 22981988, 20146402, 22839969, 19944110, 22878931, 24474793
- YWHAG: PMID 22075146, 22870394, 22719257, 22634725, 21469132, 23352454
